# biological_process

Organism: Rattus norvegicus
Source: Gene Ontology annotations
Aspect: biological process
Further genes annotated only to more specific terms: 19240
Evidence codes: IEA electronic annotation; ND no data

A biological process is the execution of a genetically-encoded biological module or program. It consists of all the steps required to achieve the specific biological objective of the module. A biological process is accomplished by a particular set of molecular functions carried out by specific gene products (or macromolecular complexes), often in a highly regulated manner and in a particular temporal sequence.

Genes annotated directly (1):
- Mir105 (microRNA 105): involved in, IEA

Genes annotated directly: involved in, ND (1924):
Actl7a, Clpb, Rpusd3, Eaf2, Rpl23al9, Ctnnbip1, Opa3, Cpsf3, LOC134480185, Cwf19l1, Evc2, Plscr3, C4a, Taf6, Thnsl1, Xpo4, Mcph1, Lrp3, Pkhd1, Parp8, Aipl1, Wnt10a, Rpgrip1l, Acer3, Prom1,
Polr1h, Col4a6, Prmt2, Nelfcd, Unc93b1, Wif1, Snrpe, Krtcap2, Socs4, Actr10, Opn1sw, Cdc73, Thoc1, C1d, Ykt6, Krt2, Gtf3c5, Rps27l, Tmem132b, H3f3a, Nrg3, Myo9a, Kdm4b, Uhrf2, Arpc4,
Snrpg, Rspo2, Adamtsl1, Fancc, Nphp4, Rbbp5, Pcdh1, Atp2c2, Muc13, Serpina6, Gca, Cpsf1, LOC120099964, Map3k4, Fanci, Cox7a2, Lsm3, Fcf1, Pigv, Stil, LOC134481939, Bola3, Wnt9b, Bcl2l14, Ramac,
Dpf3, Ncbp2, Bloc1s3, Rspo4, Tmem120a, Celf3, Bmf, Efr3a, Cdkn3, Vps33a, Rad54l, Kcnj9, Bbs2, Prune1, Polr3d, Nprl3, Adamts2, Hjv, Acsm3, Prr5l, Rb1cc1, Hif1an, Cox7a2l, Srsf3, Resp18,
Mtrr, Wnt16, Ppp1r3a, Sptb, Baz1b, Frzb, Supt7l, Aloxe3, Slc35g2, Lsm7, Spg7, Cdc14a, Lamb1, Abl2, Sar1b, Dr1, Il7r, Nmd3, Rnf6, Hic2, Rbm19, Polr1e, Dnah8, Ldlrap1, Riok3,
Muc5b, Myot, Sumf1, Rpgr, Rgs9bp, Api5, Plag1, Adhfe1, Tcof1, Pgs1, Oaz2, Auh, Ubqln4, Phc1, Prl3b1, Tmem132d, Riok2, Krtap3-3, Mmab, Taf8, Parp11, Abcb10, Smarcal1, Hmgb1l5, Arhgap1,
Loxhd1, Kdsr, Ddx24, Heatr1, Atoh7, Gtf2h5, Fam32a, Tnrc6b, Rpl21l1, Vangl2, Aph1a, Mrm2, Scn4b, Uqcrq, Kank1, Dysf, Krt10, Atg13, Parp14, Rragd, Rps9, Bbs7, Crkl, Hccs, Rps17,
Ttf1, Ube2v1, Bscl2, Plpbp, Zfp385a, Rpl28, Sorcs1, Kmt2e, Alg9, Matn3, Ninl, Abca4, Mllt3, Eif3b, Nme3, Aga, Stxbp4, Rps6ka3, H3f3l1, Klk7, Tymp, Shroom3, Nxf2, Hesx1, Atxn7,
Polr3h, Zfp105, Ccl25, Zic1, Hps1, Cel, Gapvd1, Cdc7, Gcnt2, Rpl36l7, Polr3g, Adh6a, Aass, Ndufb4, Serpinb8, Mib1, Rom1, Ube2n, Abcb7, Lmln, Tubb4a, Rhot2, Kat14, Lemd3, Nectin2,
Lpp, Vps13a, Dnah5, Rad51d, Cnot2, Washc1, Wdr19, Srrm1, Ablim1, Sall2, Bop1, Ncbp1, Thoc5, Dxo, Arid1a, Sympk, Rhag, Skor1, Tbrg1, Tmem106a, Baz1a, Alg6, Taf11l1, Sox8, Atrnl1,
Cfp, Pex10, Nphs2, LOC108350839, Ep400, Ccdc50, Zfp688, Apoo, Sdr16c5, Gfi1, Vps33b, Tbx22, Lrrc8a, Gfi1b, Nsmf, Bcap31, Tmem132e, Nfatc2, Sult2a6, Pebp4, Aff2, Polh, Sarnp, Ccl27, Smarca5,
Gjb4, Gtf2a1, Rfx5, Mrgbp, Hnrnph3, Rpl36, Rai1, Fscn2, Gng10, Pcm1, Timm50, Tmem216, Afg3l2, Ctdsp1, Aplf, Ssrp1, Adam33, Mgat4c, Rps27, Vps4b, Tmc1, Smarca1, Fanca, Taf1a, Sf3b4,
Prmt6, Taf12, Tbx6, Nup43, Eif3h, Peli2, Ap3b1, Mtx2, Asip, Ccnh, Myg1, Tmem128, Pde6a, Pdhx, Rffl, Gpr137b, Proz, Aoc1, Klk15, Ppil3, Banf1, B3gnt7, Atad5, Polr3e, Gtf2e2,
Pes1, Gpat2, Usp16, Ccl17, Gtf2h3, Chmp2b, Gdf3, Rpl37l1, Tcea3, Emc3, Rnf139, Clp1, Rps5, Dhx8, Il23r, Tsen34, Adamts14, Parp9, Rnmt, Eif5a2, Stat4, Ctr9, Ino80d, Pex5, Jrkl,
Ndufs3, Hps6, Cand2, Krt4, Pex2, Tnks2, Cpb1, Avpi1, Cerkl, Ell, Ctdnep1, Wdr74, Chchd4, Pabpc1, F13b, Col9a2, Krtap14l, Tsen54, Trim14, Rpp30, Rfxank, Abca15, Utp23, Inpp1, LOC102550668,
Esd, LOC120097492, Lpcat3, Dclre1b, Nup188, Fndc8, Pop4, Lrpap1, Elmod3, Snrpd2, Abca9, Mcrs1, Elac2, Trim11, Irak3, Cnot9, Bbs5, LOC134486414, Tada2b, Abce1, Mllt10, Taf15, Ulk2, Pik3c2a, Prdm8,
Mastl, Ndufb3, Nrtn, Cilp, Cnot1, Cdk15, Rspo3, Rpl31l2, Rpl27al3, Oard1, Utp4, Trim6, Rps18l1, Ago4, Ecm1, Kmt5c, Cxxc4, Sh2d1b2, Rpl36l3, Ndufb2, Rpl28l4, Ctu2, Cd226, Snf8, Dhx29,
Ovca2, Slc27a1, Crybg1, Spetex2h, Gtf2e1, Ifna2, Pwwp3a, Phc2, Eef1e1, Rras2, Lst1, Tfap2c, Nfrkb, Epgn, Pals2, Uchl5, Grid2, Mesp1, Tada2a, Peli1, Pan2, Cln5, Gpc1, Zmpste24, Timm10,
Pik3r4, Enam, Parp12, Smyd1, Nsd1, Recql4, Srsf12, Rps20, Sfn, Stk38, Etfa, Fuca1, Ap1s1, Edar, Batf, Ccn6, Rpp14, Tsen2, Map4k1, Wdr11, Rgr, Tgfbr3l, Zfp420, Arl6, Snrpb2,
Rpp38, Sall1, Ube2v1l1, Mysm1, Rpl21, Cln3, Tsen15, Aff1, Ndufb6, Btnl2, Cbx5, Lamb3, Guca1b, Il22ra1, Taf3, Lmx1b, Atg16l2, Bbs9, Hpse, Dzank1, Slurp1, Ptprt, Slc35a2, Atxn7l1, Lsm5,
Lmbr1, Idnk, Taf5l1, Adh6, Atp6v1b1, Bmpr1b, Vnn1, Ebag9, LOC134480579, Rpl23, Setbp1, Polr3a, Sptbn4, Muc20, Gp1bb, Ndufs1, Klhl13, Cstf3, Hgh1, Calml3, Pole3, Thoc7, Bst1, Wipi2, Rad51c,
Ndufs8, Glis1, Paf1, Edc3, Mfap1a, Ssu72, Nkg7, Aaas, Riok1, Eya3, Fzd10, Slc22a16, Pcgf3, Zic2, Cxcr1, Kat7, Hmgb2l2, Dnah11, Tmem123, Ndufb7, Dctn5, Dlec1, Slc7a7, Ankar, Nmt1,
Rrp12, Cpa6, Lratd2, Gstcd, Polr2e, Rpl23al7, Pole2, Snx13, Sar1a, Adam7, Rad18, Cnot8, Ulk3, Spetex2g, Mmel1, Fance, Il17f, Cyp26c1, Kcnip4, Cd79b, Eif3d, Dgcr8, Muc6, Arpc1a, Wdr3,
Abcc6, Eif4h, Med12l, Pxk, Sco1, Wipi1, Stox1, Hrgl1, Tmem106b, Gpn2, Vps26a, Ctps1, Nmrk2, Rps19, U2af1, Vapb, Med16, Rpp40, Disp1, Scfd2, Grb10, Ruvbl2, Eri1, Grhl2, Polr1g,
Ifnl3, Nup85, Nup37, Elac1, Patl1, Rpl24, Irf4, Rps9l1, Lsm2, Znrf3, Fktn, Pou4f3, Itih4, Nadk2, Sat2, Amt, Prpf31, Cwc15, Tmtc2, Nsdhl, Cdh24, Clmp, Zpbp2, Hells, Acsbg3,
Skor2, Tmem108, Usp12l1, Ube2q2, Kndc1, Lhb, Traf3, Epx, LOC134480843, Dclre1c, Vsx2, Nsd2, Tamm41, Romo1, Eif6, Rdh8, Ctsa, Helb, Nhlh2, Tbx4, Blm, Procr, Ndufs2, Zfp157, Cul2,
Fermt1, Apoc4, Polr2f, Mbd5, Cap1, Dctn4, Cyp2s1, Mbtps2, Fras1, Pofut1, Lin28a, Hgd, Wnt6, Tm2d2, Bpnt2, Stat1, Wnt2b, Dym, Hbs1l, Chd3, Gtf3c1, S100a14, Rchy1, LOC108350082, Tlx1,
Rpusd2, LOC134486654, A4gnt, Ugt2b34, Ppih, Map3k3, Sim1, Pla2g7, Cabp4, Irak2, Paip2b, Trim32, Galntl6, Mtf2, Rps8, Lap3, Fermt3, Mocs3, Swi5, Dnajc13, Ago3, Sall4, Ino80, Sugp1, Sf3b6,
Krt7, Ing1, LOC134485599, Supt3h, Lefty2, Polm, Vps35, Tulp1, Hps3, Sox14, Kcne4, Immp2l, Ttc8, Hmgb1l3, Tmem121, Eif1, Dennd4b, Actr5, Tbx18, Creb3l4, Fzd8, Vil1, Washc2c, Pls1, Slc25a32,
Pnkp, Med28, Matr3, Hsd17b12, Rp2, Slc25a19l1, Cd3d, Serpind1, Polk, Gpc4, Gsdme, Acad9, Oca2, Arhgef6, Eif1a, Knl1, Bms1, Trps1, Pomgnt1, Pld5, Slc47a2, Spg21, Neurl2, Cd3g, Med4,
Nop58, Vps26b, Polr3c, Abhd11, Lamc2, Col19a1, Med13l, Spout1, Tada3, Bcat1, Phf8, Klk1b3, Mrap, Slu7, Inpp5b, Glmn, Ppfia2, Rpl21l2, Clk1, Sf3b5, Alg12, Ccdc85a, Nsl1, Celsr1, Adgre5,
Mllt1, Ercc5, Rhcg, Orc3, Rpl34, B3gnt2, Rpusd1, Pias4, Porcn, Wwox, Pld6, Abcc10, Lamp2, LOC134485939, Rasgrp3, Meaf6, Wfdc21, Socs6, Taf7l, Elp6, Taf7, Apool, Hrg, Bbs1, Ndufb5,
Nalcn, Mmaa, Med25, Kdm4d, Papolb, Cryzl1, Cripto, Smyd3, Rpl14, Eno4, Brd9, Tut4, Dctn3, Maf1, Pgm2, Mpi, Tubb6, Lsm8, Rnf207, Cd82, Heatr6, Trim33, Irf6, Manf, Tmprss15,
Ino80c, Natd1, Nelfb, Aggf1, Mfhas1, Ndufs4, Fancd2, Uvrag, Phf19, Rpl23al6, Plekha1, Kdm8, Gabarapl2, Polr2d, Dpp10, Pop1, Lfng, Polr2j, Hhat, Rassf1, Tdp1, Cpsf2, Sptlc3, Col9a3, Ticam2,
Ccnt2, Imp4, Mgam2, Snapc4, LOC100910017, Ugt2b7, Eif3f, Baiap2l1, LOC134481925, Rpl36l6, Cdc14b, Tmem127, Fgd1, Ano5, Crb1, Crlf1, Phf1, Tada1, Snrnp200, Gtf3c3, Plpp4, Snx2, Tet1, Nek1, Krt81,
Chchd6, Snrpd3, Alg1, Gnl2, Nrxn3, Septin9, Pot1, Fancf, Mbip, Agr2, Itga11, Ciao2a, Taf1d, Pex7, Tcl1a, Ddx19b, Arid2, Sbds, Dnai7, Havcr2, Tal1, Hexim2, Map3k13, Fam234b, Oxgr1,
Med26, Slc25a2, Ceacam3, Trim10, Tcf7l1, Gng5, Spata13, Srrm4, Bmpr1a, Hdac1l, Yeats2, Tmem100, Abca13, Timm21, Gfpt2, U2af2, Tmem117, Ndufa2, C5h6orf163, Krt1, Ugt1a9, Ins2, Cln6, Washc3, Chd1,
Macroh2a2, Tubb2b, Akap3, Arl4c, Med9, Spetex2c, Foxf1, Atg4d, Bex3, Slc27a3, Prcp, Ndufv2, Serpinb9, Dusp16, Dmpk, Pex19, Akt1s1, Eif3k, Fblim1, Rpl37a, C1r, Gnb3, Ndufv1, Snrpf, Igfbp6,
Foxc1, Ing3, Pax9, Trim26, Ankrd26, Nsd3, Apbb2, Spetex2cl1, Plrg1, Hmgb2, Chst6, Col6a1, Fau, Prpf4, Nkx2-3, LOC134484054, Stat2, Spag17, Polr2b, Bcas3, Atxn2l, Eif3m, Hand1, Dot1l, Rnf43,
Matr3-ps2, Impa2, Bcl6, Lias, Gna14, Large1, Wnt8a, Rpl31, Nadsyn1, Diaph2, Kmt5a, Zfp57, Timm9, Ndufa7, Muc15, Mir196a2, Mtm1, Eif3g, Dhx38, Mlf1, Arhgap26, Slc45a2, Pram1, Kyat3, Cstf1,
Tnfsf13, Arhgap18, Xk, Stimate, Sall3, Dhx16, Cc2d2a, Lrrc34, Bloc1s1, Rprd1a, Zbtb38, Sdhc, Celf6, Ndufa5, Ell2, Antxr2, Abhd1, Tcf7, Srcap, Snta1, Kmt5b, Gramd1b, Tlcd4, Armc7, Kdm7a,
Intu, Rpl36al1, Atg4c, Wdr33, Cyb5r3, Alox12b, Rpl21l3, Pop7, Gle1, Adam19, Srsf10, Pcf11, Nhej1, Slc19a2, Prop1, Gstm5, Taf4, Rpl23al1, Capn9, Il20, Was, Sdhaf2, Ywhah, Zp4, Msh5,
Capza1, Cngb3, Nrxn2, Zfyve9, Tnfrsf14, Fggy, Pcbd1, Dhx9, Inpp5k, Lrpprc, Sf3b3, Usp22, Ttc27, Hoxa1, Trim37, Slc25a15, Eif4b, Nckap5, Pde6c, LOC108351703, Prdm16, Plekhg4, Pabpn1, Smarcb1, Aim2,
Znhit1, Dennd4c, Dgki, Zap70, Med19, Poll, Il18r1, Inpp5d, Rpl27al5, Mgat4a, Lsm4, Etv6, Il12rb1, Fzd5, Rfc5, Rpap2, Dennd1c, Alx4, Stoml2, Eda, Rdh11, Kmt2d, Frmpd1, Slc35c1, Rpl35a,
Blzf1, Acsbg2, Pdgfrl, Stip1, Plin1, Pex26, Gsta4l1, Cga, Nmi, Rps28, Rragc, Kmt5al1, Dpy30, Timm10b, Mgrn1, Bbs4, Polr3k, Abca12, Gabarapl1, Sub1, P4htm, Lama1, Atg14, Ndufb4l1, Ndufb8,
Polr1f, Flnb, Polr2i, Tmprss6, Zfhx4, Polr3f, Imp3, Morf4l2, Atp6v0a4, Tstd2, Gstm5l, Inpp4b, Ccl24, Ubr7, Cdhr3, Dpf2, Trpm6, Ulk4, Pex16, Nkx2-8, Defb4, Atcay, Tnrc6a, Tmem116, Fkrp,
Il27ra, B3galt5, Nphp1, Grpel2, Cabp2, Mindy1, Coasy, Krtap3-2, Zbtb4, Bdp1, Tuba4a, Wfdc18, Vdac2, LOC134481938, Dnai1, Eif4a1, Pcdhb10, Atxn7l3, Tmem102, Tmie, Selenon, Ppie, Fcrl2, Xpo5, LOC102550734,
Oxa1l, Ankrd11, Nags, Zzz3, Lnpk, Slfn1, Txk, Adamts12, Med14, Letmd1, Tasp1, Ndufaf5, Spin1, Mfrp, Creb3l1, Spink5, Pear1, Recql, Rragb, Arhgef12, Ccm2, Pan3, Cpsf6, Shroom4, Eaf1,
Adam12, Il16, Aptx, Golga2, Klrd1, Etfdh, Bub1b, Rcl1, Trim41, Lpxn, LOC290071, Rbpjl, Rraga, Card11, Rnf168, Rpl36l5, Fbxo10, Rfc2, Spetex2f, Coch, Ring1, Papolg, Malt1, Myh8, Sec61g,
Pcgf6, Nrg4, Rhod, Abca8a, Cul1, Eif3i, Prdm6, Tob2, Ackr1, Tacstd2, Pip5k1c, Abhd3, Tut7, Serpinb9d, Tctn3, Prdm9, Cdsn, Pdcd1, Sdsl, Aar2, Nyx, Sec61a2, Nostrin, Pgm5, Mphosph9,
Rbm15b, Pcgf5, Snrpepl2, Hjurp, Sh2d1a, Usp44, Coa5, Nol12, Cln8, Pkp1, Mn1, Gcat, NEWGENE_1311937, Clrn1, Cilp2, Casp8ap2, Sart3, Aqr, Pcdhb1, Ap5z1, Bub3, Lin28b, Kif7, Tln2, Supt4h1,
Dis3, Casp14, Polr1c, Strc, Mdm4, Calb2, Cog2, Wdr45b, Strn4, Nop56, LOC134480302, Muc19, Cog7, Pole4, Emp1, Cnot10, Lgr5, Tesmin, Nhs, Mdc1, Nkx2-4, Faf1, Gtf3c6, Exo1, Coro1a,
Clasp1, Sirt7, Adar, Dennd4a, Casq2, Nub1, Rpl21l6, Kif21a, Ndc80, Slc25a16, Mapkap1, Ing2, Cdan1, Slc39a4, Slc22a14, Nmrk1, Fip1l1, Iqcb1, Tubb3, Sox7, Chfr, Zbtb33, Rbm8a, Tubb4b, Cnot6,
Tmem131, Rfc4, Ddb2, Ahsp, Srsf7, Mab21l2, Cyp2w1, Ppil2, Scgb3a2, Vsx1, Pdlim3, Ccdc28b, Pgam5, Hk3, Sox3, Pitpnm3, Chrac1, Drosha, Srsf11, Atrx, Gzmm, Alg8, Nxf1, Ifngr1, Kdm1b,
Nob1, C1qc, P3h3, Xrcc2, Nup160, Eif3c, Taf6l, Yeats4, Slc16a12, Pbdc1, Sh3bp2, Best1, Txndc17, Rps26, Pgm3, Amer1, Il19, Sfxn3, Gtf3c2, Rpl28l2, Abca6, Srgn, Rrs1, Nsun4, Pcdhb8,
Akap4, Krt87, Ccdc12, Prmt7, Atp8b1, Prpf6, Srp54a, Exosc5, Etf1, C4b, Thoc6, Pagr1, Xpnpep2, B4galt7, Papss2, Mocs2, Rpusd4, Ahsa1, Lmo2, Zic3, Kdm2b, Mthfd2, Eif2s2, Czib, Macroh2a1,
Rfc3, Galnt7, Vps45, Blk, Tirap, Rpl27a, Lrrc4c, Taf10, Esam, Naxd, Chd5, Suv39h2, Acer2, Hid1, Cyld, Msx3, Ercc4l1, Mthfd1l, Klra2, Anxa11, Aspscr1, Pdcd11, Cpap, Cpsf7, Rpph1,
Vps25, Odad2, Ciao2b, Mbnl1, Rps15a, Seh1l, Nkx2-6, Esco2, Bbx, Gng11, Mthfs, RT1-Cl, Alg2, Pelo, Ldb3, Tfe3, Creld1, Dis3l2, Tab2, Bank1, Rhbg, Dmrta2, Ankrd12, Atxn2, Rexo1,
Msh4, Prmt8, Galnt3, Eva1a, Gngt2, Phf21a, Paxip1, Tln1, Med15, Pno1, Cep290, Taf11, Cdkal1, Tbl1xr1, Mat2b, Lipi, Rpl37, Atp6ap2, Rps7, Ocrl, Nrip1, Rs1, Fbxo7, Supt20h, Col4a4,
Mok, Rdh5, Pcdhb15, Smarcd2, RGD1565323, Nudt21, Rps13, Timm22, Atf6, Rps21, Chst14, Snx3, Dera, Creb3, Tmem126a, Phf6, Gpr183, Ndufs7, Taf1c, Tm9sf2, Rnf8, Ccnk, Rgs7bp, RT1-Da, Mpdu1,
Abca8, Rnase6, LOC134480273, Prcc, Inpp5f, Col5a1, LOC134484062, Ceacam16, Rad51b, Cryba4, Tarbp2, Ddx10, Strip1, Ffar2, Lyl1, Slc5a7, Pfdn6, mt-Co3, Trim35, Ephx3, Ctps2, Sgcd, Pcdhb4, Creb3l3, Tulp2,
Cbfb, Acsm2, Ell3, Tmem126b, Clpx, Rpl31l12, Pbx1, Cdh23, Mlst8, Cul3, Gbf1, Spta1, Epc2, Cnot7, Pop5, Dctn1, Bcs1l, Cox6c, Slc25a19, Hspa1l, Uty, LOC134485591, Pde6h, Cxxc1, H3f3b,
Clic2, Nup155, Med13, Sox18, Setx, Ube2a, Tmem11, Capzb, Aire, Cox11, mt-Nd4l, Plekha2, Mocs1, LOC120093557, Nup133, Cidea, Mief2, Nae1, Eya1, Washc4, Ddx46, Papola, Ascc1, Rpl31l15, Itgb5,
Snrpd1, Isl2, Ino80b, Pkp3, Mlh3, Myh14, Etfb, Krt12, LOC134481929, Atp6v0a1, Rpp21, Itpa, Cnot3, Krt5, Macrod2, Lsm1, Rdh12, Snrpa1, Lim2, Ccdc6, Antxr1, Pmepa1, Pex13, Zfpm2, Tubb5,
Slc11a1, Aagab, Rnps1, Samm50, Tmem119, Atp6v0d2, Rpl23a, Cryz, Ndufab1, Tmem101, Abraxas2, Immp1l, Atxn1, Snx25, Gpd1l, Ndufb10, Rnf20, Prrc2a, Slc38a12, Orai2, Orai3, Asxl1, Pkp4, Ndufs5, Rd3,
Gpsm2, Eif3l, Rpl3, LOC134478941, Alg3, Dhx37, Ppil1, Ankh, Calcoco1, Ush1g, Sf3b1, Napb, Krt16, Tekt1, Rps23, Rad54b, Slc49a4, Mdn1, Dek, Col6a5, Tmem109, Nxf3, Gcm2, Stambp, Gatd3a,
Cryba2, Nphp3, Mtrex, Dynlrb2, Rtf1, Sag, Opn1mw, Rpl31l7, Ids, Actr8, Rpl31l9, Magohb, Dna2, Vps29, Pdk3, Krt83, Sh2d1b, Ewsr1, Enox1, Aicda, Eif4a2, Angpt4, Ankrd49, Nat8, Rpp25,
Sap18, Saxo6, Polr2k, Brf2, Nipbl, Ppp2r1b, Fbl, Socs7, Tmeff2, Prpf3, Akap10, Rab5c, Gp9, Nrde2, Trim16, Krit1, Sec61b, Pstpip1, Tdrd3, Mnx1, Tmem33, Gtf3c4, Edc4, Epb42, Chchd3,
Tpcn1, Chic2, Alyref, Atg10, Rpl36a, Tmem106c, Hmgb2l1, Apol2, Cox15, Srrm2, LOC120103572, Agbl4, Sorcs3, Cyyr1, Gsc, Arsl, Rlbp1, Foxf2, Apc2, Tmem129, Slc22a13, Sorcs2, Klrc1, Ss18, Ino80e,
Vps72, Tbce, Slc25a13, Itga10, Sin3b, Slc27a6, Chd7, Slc8b1, Atp6v1c1, Mfng, Tecta, Cdh12, Ltf, Piga, Ndufs6, Wnt9a, Zfp385d, Xpnpep3, Tmem107, Dusp8, Polr3b, Ppy, Gpc5, Dnajc19, Phc3,
Timm8a2, Npc2, Tyrp1, Rps11, Hnrnpl, Cox7b, Kif16b, Cep192, Flcn, Zfp706, Klk10, Wdr82, Taf5, Rangrf, Lhx4, Tafa2, Aldh1b1, Cyp39a1, Hnrnpa0, Wnt3a, Rpl22, Rps27a, Ppm1k, Pcdhb3, L3mbtl1,
Syndig1, Cisd2, Rif1, Ndufa8, Supt16h, Parp10, Grpel1, Kat8, Plcd3, Parp16, Snrpgl1, Col17a1, Kera, Jak1, Pde8a, Cstf2t, Tet3, Palm2akap2, Fancb, Snu13, Sigirr, Cldn14, Palb2, Fah, Tex2,
Cfhr1, Taf13, Rtcb, Ndufa6, Ttc9b, Leo1, Aspm, Dnajc6, Rere, Cnksr1, Ap1s2, Col4a5, Dph5, Chit1, Mta3, Abcb9, Stxbp5l, Gnl1, Jmjd6, Cnot6l, Tbl1x, Runx3, Gtf2h2, Macrod1, Myo3a,
Fgf6, Frem1, Itgb6, Cks2, Fancg, Ltv1, Cmc1, Amn, Krt86, Tal2, Kcne5, Pltp, Mindy2, Rab33b, Wdr72, Ndor1, Trrap, Rasgrf2, Dvl2, Rubcn, Txndc9, Ice1, Timm8b, Peli3, Them6,
Lgr4, Tomm7, Tbx19, Glrx5, Gpc3, Snrpc, Rngtt, Cep250, Atg4a, Pnn, Sfrp5, Mov10, Eif5b, Mylk4, Pex1, Dctn6, Stom, Fzd6, LOC134484045, Naga, Il21r, Ddx23, Psmc1, Cdhr1, Lgals8,
Ms4a1, Ap2s1, Thnsl2, Mphosph10, Ctnnbl1, Atpaf2, Brd7, Zfp212, Eif3j, Rpgrip1, Ndufb9, Smchd1, Ap2a2, Rbm22, Blnk, Klrc2, Mzb1, Nup107, Lto1, Bcor, Camlg, Mkks, Mipep, Sel1l, Hps4,
Rps18, Tial1, Taf1b, Sdhd, Ppig, Ddx42, Acsm5, Adam8, Ssx1, Wnt8b, Hira, Usp12, Anks6, Pmm2, Bpnt1, Anxa8, Sf3b2, Actr6, Cutc, Pcnt, Dok7, Tmco1, Raph1, Slc22a18

Identifier: GO:0008150
Synonyms: biological process; physiological process
Child terms with annotated genes: immune system process (1967); cellular process (18693); viral process (151); reproductive process (1940); multicellular organismal process (7701); developmental process (6154); growth (582); locomotion (353); homeostatic process (1756); pigmentation (97); biological process involved in interspecies interaction between organisms (1668); rhythmic process (328); response to stimulus (9427); localization (4472); biological process involved in intraspecies interaction between organisms (78); biological regulation (13279); detoxification (153)
